# ZNF254 (zinc finger protein 254)

Organism: Homo sapiens
Source: ChEA3 tissue library, heart
Content: genes co-expressed with the factor in samples of this tissue

Co-expressed genes (300):
ZNF678, ZNF141, ZNF644, MPHOSPH9, ZNF551, ZNF107, ATAD2B, ZNF708, CENPC, ZNF43, ZNF776, CEP192, ZNF714, ERCC6L2, FAM135A, ARID2, MRPL42, N4BP2, XRCC2, PDS5B, ZNF519, ZNF543, FAM111B, ZNF85, JMJD1C,
ZBTB10, CCDC88A, ZNF268, LIFR, CNTLN, CCNT2, RLF, PTBP2, LRP6, ZNF138, MIER3, SMAD5, LIN54, ICE2, ZNF480, GPATCH2, LCORL, QSER1, BDP1, ZNF660, ANGEL2, CSRNP3, RANBP17, ZNF737, ZNF451,
ZNF426, TBC1D32, ZSCAN12, ZNF614, ZNF681, ZNF780A, ZNF606, SP4, RBL1, CDKAL1, PANK3, ZNF595, ZNF721, ZNF431, BIRC6, ESCO2, RAPGEF6, RBM26, KRABD5, PUS7L, MLH3, ATF2, ARL5B, DYRK2, MAPK8,
WDR35, BMPR1A, ZFP14, TULP4, NUP155, ZNF625, NRIP1, ZMYM4, BARD1, MIS18BP1, REST, SOX5, ZNF850, SYDE2, ZNF627, ASXL3, CDK6, WDFY3, ZBTB34, USP6NL, RP11-255H23.2, SMAD2, KLF12, MYO9A, TUT4,
INTS2, SPATA7, ZNF726, CEP162, RTTN, U2SURP, ZNF788P, BTBD3, ATF7IP, CCDC171, ZGRF1, ACVR2A, ZFYVE16, LMBR1, THAP9, ZNF548, CEP350, GPATCH2L, ZNF124, PYGO1, ZNF594, SLC60A2, MIB1, NIPBL, CEP152,
ESCO1, EDRF1, SETD2, DENND4C, TOP2B, DMXL2, TBC1D31, SMARCAD1, RFX3, ZNF28, ZNF445, ZNF518B, KIAA1143, FANCL, CNTRL, KLHL23, ZNF549, GAS2L3, ZMYM1, DDHD1, WDR76, MTPAP, SLF1, ZNF207, TMPO,
INO80D, MAGI3, SERPINA10, HELB, MMS22L, ZNF12, ZNF460, ZBTB8B, ARFGEF1, ELF2, FAM227A, TTC21B, EPC1, TOPBP1, ZNF623, ZNF805, ZDHHC15, RBM12, ADGRL3, STAG1, RANBP2, ETNK1, RAD51B, MKLN1, TET1,
PTAR1, GEN1, ZFP82, ZNF772, SETX, ZNF782, KIAA1586, ANKRD36, TMTC2, ASPM, ZBTB44, EFCAB6, ZFX, ZNF430, SUV39H2, GPRASP3, EIF4B, DENND11, HACE1, IREB2, ZNF33A, GSTCD, AC000367.1, MCM9, RSBN1,
ZNF91, STXBP4, ZNF250, GABPB1, SPATA6, BTBD7, ZNF557, VPS54, ZNF429, PIK3C3, MMP16, TIA1, CEP43, PBX1, TIAM2, ZDBF2, MBOAT1, DZIP3, SCAF8, ZNF615, MCM8, SPICE1, BRIP1, GUCY1A2, CDKL5,
GPSM2, ZNF483, TASOR, EFCAB13, PHIP, MDM4, ANAPC1, ANKRD36C, TMEM33, CPSF6, SRFBP1, CRNKL1, RAPGEF2, EFHC1, ERI2, CEP290, FANCC, ZKSCAN3, ATM, ZNF292, AKAP5, CNKSR3, ANKRD26, PCM1, RARB,
SENP5, PIBF1, TXNDC16, AASDH, UTP20, ZNF44, PTPRG, EPC2, AGO3, MAP3K2, CCDC169, NSD3, MBTD1, SENP7, NCBP3, ZNF700, ADAM22, FLVCR1, PKN2, MORC3, DDX6, WRN, ZNF418, ZNF35, ZNF17,
TBL1XR1, FIRRM, GPALPP1, RP11-437B10.1, LCLAT1, ARHGAP5, ZNF33B, BRAF, ZNF521, ZNF443, CFAP221, KIAA0825, ABI2, MSL2, ERBB4, BLTP1, PGBD2, ZNF37BP, ATL2, FUBP1, RBM27, TPR, UBN2, ADGRL2, ZNF562
